Gene set: Congenital hypomyelination neuropathy
Species: Homo sapiens
Database: Enrichr library Rare Diseases AutoRIF ARCHS4 Predictions
Set type: genes associated with a disease
Resource: https://amp.pharm.mssm.edu/geneshot/

Genes (200):
MAP4, PLP1, ASPNAT, ZCCHC24, BTBD2, PIP5K1C, ITPK1, KIAA0930, ARHGEF2, AGPAT3, TNS2, PLXNB3, ATXN7L3, DNAJC5, FLOT1, ABR, MLLT1, RAB5B, SPTAN1, SORBS3, ATP1A1, PLXNB2, AGAP3, FGF1, SCAF1,
TLE5, TMEM63B, USF2, ARHGEF17, DBNDD2, NRBP2, MPRIP, TPCN1, MGAT1, MAP7D1, ANAPC2, ARFGAP1, LAMB2, ARL8A, WDR81, CSPG4, BOK, RAB5C, SKI, LRP1, PRNP, ISY1-RAB43, NBL1, RAB35, ZNF316,
NACC2, S100B, LAMP1, NAGLU, SH3BP5L, CHMP4B, GRINA, SIRPA, TTYH3, ADD1, PPP3R1, ATRN, GIT1, TEF, MGAT4B, CLIP2, TMEM259, TOM1L2, IGSF8, ZC3H7B, PLEKHM2, MINK1, MAPK8IP3, FAM168B, GAA,
KCTD2, TBC1D9B, TFE3, HCN2, PTPA, GABARAPL1, INF2, DGKZ, CNP, LYNX1, CENPB, PPP1R9B, LZTS2, CAMTA2, CTIF, FAM168A, PPP6R2, GNB1, MTURN, NDRG2, APP, SEPTIN9, PNPLA6, WBP2, SBF1,
SLC66A2, ATN1, PLEKHB1, MAPK8IP1, GDI1, UPF1, PI4KA, ARHGEF11, CLSTN3, ARHGEF25, PTPN23, CSRP1, TUBB4A, SEPTIN4, MTSS2, ITPKB, TMEM184B, PCDHGC3, GAS7, KIF1C, OGFR, TMEM127, ZER1, TSC22D4, NGEF,
PLOD3, PRKACA, SDF4, SELENON, CLPTM1, PHLDB1, NCS1, PPARD, MEGF8, ZBTB47, NUCB1, MOGS, KCNJ9, TAOK2, NFE2L1, ARHGEF10L, BRSK1, CD81, TNS3, NCDN, MYO9B, ACAP3, PTGDS, CARNS1, SLC12A4,
GPRC5B, WDTC1, NCOR2, OGDH, TP53INP2, SORT1, THRA, LGI3, ZSWIM8, NDST1, TTYH2, FAIM2, SLC25A23, CDK18, FURIN, SLC4A2, PPP1R12C, PHC2, MAG, GLUD1, RALGDS, LMTK1, GAS2L1, DAAM2, RAPGEF1,
NEURL4, INTS1, CALM3, DLG4, ABCA2, PKD1, DAB2IP, SNRNP70, CDC42BPB, ERF, CLCN7, RUSF1, KLC2, DNAJB2, BCL2L2, CERCAM, AKT1, TPPP, DCTN1, GNL1, TIMP2, ADORA1, CIC, SIN3B, TOLLIP
